Organism: Homo sapiens
Source: miEAA, NPInter mature

microRNAs (18):
- hsa-miR-1197
- hsa-miR-1229-3p
- hsa-miR-1260a
- hsa-miR-1260b
- hsa-miR-128-3p
- hsa-miR-150-3p
- hsa-miR-15a-3p
- hsa-miR-190a-5p
- hsa-miR-190b-5p
- hsa-miR-1972
- hsa-miR-3121-3p
- hsa-miR-409-3p
- hsa-miR-4261
- hsa-miR-4276
- hsa-miR-494-3p
- hsa-miR-532-3p
- hsa-miR-548c-3p
- hsa-miR-580-3p

microRNA set: SLC39A7
